Spondylolisthesis
Homo sapiens, Enrichr library Jensen DISEASES

Set type: genes associated with a disease
Resource: http://diseases.jensenlab.org/

Genes (12):
AMIGO2, BMP2, BMP7, CDSN, FTH1, IDS, IVD, KLK8, MATK, PRRC2A, RPL34, TNNC2
